microRNA set: LZTS3
Species: Homo sapiens
Database: miEAA, miRTarBase mature

microRNAs (1):
hsa-miR-335-5p
